Organism: Drosophila melanogaster
Source: Alliance of Genome Resources curated wild-type expression

Genes expressed here (1):
- Tdc2 (Tyrosine decarboxylase 2): (adult stage, in situ reporter) PMID:25535793; (adult stage, in situ reporter) PMID:23103875

Structure: octopaminergic VPM3 neuron
Octopaminergic neuron of the VM cluster, whose cell body is located posterior to that of OA-VPM1 and VPM2, in the mandibular segment of the adult brain. Its main neurite projects to the ventral esophagus where it crosses the midline. It then passes the posterior margin of the contralateral antennal lobe and runs further dorsally to the anterior superior medial protocerebrum. There it turns posteriorly and medially to cross the midline again and to terminate in the ipsilateral middle superior medial and lateral protocerebra. Various processes branch off the main neurite innervating the contralateral superior medial and lateral protocerebra, the fan-shaped body, the contralateral noduli, the contralateral gamma lobe and spur (slices 1, 3, 4 and 5) and outer region of the calyx of the mushroom body (Busch et al., 2009, Busch and Tanimoto, 2010). There is one neuron of this type in each hemisphere. It is synapsed to the MVP2 neuron in mushroom body gamma lobe slice 1 (Sayin et al., 2019). It develops from a larval sVPMmx (OAN-g1) cell (Truman et al., 2023).
Identifier: FBbt:00110151
Synonyms: OA-VPM3; ventral paired median octopaminergic neuron 3
Parent terms: is a adult mushroom body modulatory input neuron; is a mushroom body octopaminergic neuron; is a adult central complex neuron; is a primary interneuron; is a adult mandibular octopaminergic VM neuron; is a adult octopaminergic subesophageal VPM neuron
